# PIP4K2C

Organism: Homo sapiens
Source: miEAA, NPInter mature

microRNAs (39):
hsa-miR-146a-3p hsa-miR-582-3p hsa-miR-24-1-5p hsa-miR-496 hsa-miR-519d-3p hsa-miR-545-3p hsa-miR-3120-3p hsa-miR-1276 hsa-miR-596 hsa-miR-1184 hsa-miR-141-3p hsa-miR-532-3p hsa-miR-183-3p hsa-miR-1244 hsa-miR-17-3p hsa-miR-125b-5p hsa-miR-525-3p hsa-miR-520h hsa-miR-519c-3p hsa-miR-877-3p hsa-miR-337-3p hsa-miR-20b-3p hsa-miR-3185 hsa-miR-146b-3p hsa-miR-432-3p
hsa-miR-4293 hsa-miR-519a-3p hsa-miR-106b-3p hsa-miR-520g-3p hsa-miR-93-3p hsa-miR-526b-3p hsa-miR-106a-3p hsa-miR-20a-3p hsa-miR-188-3p hsa-miR-101-3p hsa-miR-520a-3p hsa-miR-32-3p hsa-miR-24-2-5p hsa-miR-519b-3p
